# glycosaminoglycan binding

Organism: Homo sapiens
Source: miEAA, miRPathDB GO Molecular function mature

microRNAs (4):
hsa-miR-198, hsa-miR-199a-3p, hsa-miR-299-3p, hsa-miR-598-5p
